Organism: Caenorhabditis elegans
Source: WormEnrichr library GO Cellular Component GeneRIF
Set type: genes linked to the term through PubMed papers that mention both

Genes (30):
ain-1 ain-2 alg-1 alg-2 ced-3 cgh-1 dcr-1 dcs-1 eif-6 ekl-1 emb-4 eri-5 kin-10 kin-3 let-7 lin-35 mir-35 nhl-2 pab-1 pab-2 prg-1 rack-1 rde-11 rde-12 rde-4
rrf-3 sid-1 teg-1 vig-1 xrn-2

Gene list: RISC complex (GO:0016442)
